GO term: DNA ligase IV complex
Species: Rattus norvegicus
Database: Gene Ontology annotations
Description: A eukaryotically conserved protein complex that contains DNA ligase IV and is involved in DNA repair by non-homologous end joining; in addition to the ligase, the complex also contains XRCC4 or a homolog, e.g. Saccharomyces Lif1p.
Identifier: GO:0032807
Synonyms: DNA ligase IV-XRCC4 complex
Parent terms: is a nonhomologous end joining complex; is a nuclear protein-containing complex
Aspect: cellular component
Evidence codes: IBA biological aspect of ancestor; IEA electronic annotation; ISO sequence orthology

Genes annotated directly (3):
- Lig4 (DNA ligase 4): part of, IBA; ISO
- Nhej1 (nonhomologous end-joining factor 1): part of, IBA
- Xrcc4 (X-ray repair cross complementing 4): part of, IBA; IEA; ISO
